Organism: Mus musculus
Source: PathWhiz, Enrichment Map gene sets
Note: members projected from human orthologs

Genes (15):
Hk2, Ugdh, Gck, Pgm2l1, Amy2a5, Gpi1, Agl, Pygl, Gbe1, Ugp2, Pgm1, Sis, Gusb, Mgam, Gys2

Pathway: Glycogenosis, Type VI. Hers Disease
Identifier: PW000531
